Relations of Homo sapiens OASL in curated interaction databases, through Pathway Commons

OASL interacts with ABT1 (BioGRID) [PMID 33961781]; ACAD9 (IntAct/BioGRID) [PMID 30833792]; AKAP8 (IntAct/BioGRID) [PMID 30833792]; ALYREF (IntAct/BioGRID) [PMID 30833792]; ASH1L (BioGRID) [PMID 33961781]; ATAD3A (IntAct/BioGRID) [PMID 30833792]; BAG5 (IntAct/BioGRID) [PMID 30833792]; BMS1 (IntAct/BioGRID) [PMID 30833792]; BRIX1 (BioGRID) [PMID 33961781]; C18orf21 (BioGRID) [PMID 33961781]; CALML5 (IntAct/BioGRID) [PMID 30833792]; CCAR2 (IntAct/BioGRID) [PMID 30833792]; CCDC137 (IntAct/BioGRID) [PMID 30833792]; CCDC86 (BioGRID) [PMID 33961781]; CCR1 (BioGRID) [PMID 33961781]; CCT2 (IntAct/BioGRID) [PMID 30833792]; CCT3 (IntAct/BioGRID) [PMID 30833792]; CCT4 (IntAct/BioGRID) [PMID 30833792]; CCT6A (IntAct/BioGRID) [PMID 30833792]; CCT7 (IntAct/BioGRID) [PMID 30833792]; CCT8 (IntAct/BioGRID) [PMID 30833792]; CD14 (IntAct/BioGRID) [PMID 26496610]; CEBPZ (BioGRID) [PMID 33961781]; CENPC (BioGRID) [PMID 33961781]; CGAS (BioGRID) [PMID 30471916].
OASL interacts with CHTOP (IntAct/BioGRID) [PMID 30833792]; CIT (BioGRID) [PMID 31586073]; CSTA (IntAct/BioGRID) [PMID 30833792]; DDX20 (IntAct/BioGRID) [PMID 30833792]; DDX21 (BioGRID) [PMID 33961781]; DDX24 (IntAct/BioGRID) [PMID 30833792, 33961781]; DDX27 (IntAct/BioGRID) [PMID 30833792, 33961781]; DDX41 (IntAct/BioGRID) [PMID 30833792]; DDX50 (IntAct/BioGRID) [PMID 30833792, 33961781]; DDX54 (IntAct/BioGRID) [PMID 30833792, 33961781]; DDX6 (IntAct/BioGRID) [PMID 30833792]; DGCR8 (BioGRID) [PMID 33961781]; DHX30 (BioGRID) [PMID 33961781]; DHX57 (IntAct/BioGRID) [PMID 30833792, 33961781]; DNAJB11 (IntAct/BioGRID) [PMID 30833792]; DNAJC10 (IntAct/BioGRID) [PMID 30833792]; ECD (BioGRID) [PMID 33961781]; ELAVL1 (IntAct/BioGRID) [PMID 30833792]; ELAVL2 (IntAct) [PMID 30833792]; ENY2 (IntAct/BioGRID) [PMID 30833792]; ESR2 (BioGRID) [PMID 29509190]; EXOSC1 (IntAct/BioGRID) [PMID 30833792]; EXOSC2 (IntAct/BioGRID) [PMID 30833792]; EXOSC3 (IntAct/BioGRID) [PMID 30833792]; FAM120A (IntAct/BioGRID) [PMID 30833792].
OASL interacts with FARS2 (BioGRID) [PMID 33961781]; FTSJ3 (BioGRID) [PMID 33961781]; FYTTD1 (BioGRID) [PMID 33961781]; GEMIN4 (IntAct/BioGRID) [PMID 30833792]; GEMIN5 (IntAct/BioGRID) [PMID 30833792]; GNL2 (BioGRID) [PMID 33961781]; GZF1 (BioGRID) [PMID 33961781]; H1-1 (BioGRID) [PMID 33961781]; H1-4 (BioGRID) [PMID 33961781]; H2AC11 (BioGRID) [PMID 33961781]; H2AC13 (BioGRID) [PMID 33961781]; H2AC15 (BioGRID) [PMID 33961781]; H2AC16 (BioGRID) [PMID 33961781]; H2AC17 (BioGRID) [PMID 33961781]; HELZ2 (BioGRID) [PMID 33961781]; HERC5 (BioGRID) [PMID 33961781]; HLA-A (IntAct/BioGRID) [PMID 30833792]; HNRNPA0 (IntAct/BioGRID) [PMID 30833792]; HNRNPA3 (IntAct/BioGRID) [PMID 30833792]; HNRNPAB (IntAct/BioGRID) [PMID 30833792]; HNRNPR (IntAct/BioGRID) [PMID 30833792]; HNRNPU (IntAct/BioGRID) [PMID 30833792]; HNRNPUL1 (IntAct/BioGRID) [PMID 30833792]; HNRNPUL2 (IntAct/BioGRID) [PMID 30833792]; HP1BP3 (BioGRID) [PMID 33961781].
OASL interacts with HSPA6 (IntAct/BioGRID) [PMID 30833792]; HULC (BioGRID) [PMID 32572027]; IGF2BP1 (IntAct/BioGRID) [PMID 30833792]; IGF2BP2 (IntAct/BioGRID) [PMID 30833792]; IGF2BP3 (IntAct/BioGRID) [PMID 30833792]; ILVBL (IntAct/BioGRID) [PMID 30833792]; IMP4 (BioGRID) [PMID 33961781]; JCHAIN (IntAct/BioGRID) [PMID 30833792]; KMT2A (BioGRID) [PMID 33961781]; KRI1 (IntAct/BioGRID) [PMID 30833792, 33961781]; KRR1 (IntAct/BioGRID) [PMID 30833792, 33961781]; LARP1 (BioGRID) [PMID 30833792, 33961781]; LARP1B (BioGRID) [PMID 33961781]; LARP4B (IntAct/BioGRID) [PMID 30833792]; LARP7 (IntAct/BioGRID) [PMID 30833792, 33961781]; LLPH (BioGRID) [PMID 33961781]; LTF (IntAct) [PMID 30833792]; LUC7L (BioGRID) [PMID 30833792]; LUC7L2 (IntAct/BioGRID) [PMID 30833792]; LUC7L3 (IntAct/BioGRID) [PMID 30833792]; LYAR (BioGRID) [PMID 33961781]; MAGEB2 (BioGRID) [PMID 33961781]; MBD1 (HPRD) [PMID 14728690]; MLLT11 (IntAct/BioGRID) [PMID 30833792]; MOV10 (IntAct/BioGRID) [PMID 30833792, 33961781].
OASL interacts with MRPS17 (IntAct/BioGRID) [PMID 30833792]; MUS81 (BioGRID) [PMID 33961781]; NEIL1 (BioGRID) [PMID 33961781]; NGDN (BioGRID) [PMID 33961781]; NIP7 (IntAct/BioGRID) [PMID 30833792]; NKRF (IntAct/BioGRID) [PMID 30833792, 33961781]; NOC3L (IntAct/BioGRID) [PMID 30833792]; NOC4L (BioGRID) [PMID 33961781]; NOP14 (BioGRID) [PMID 33961781]; NOP16 (BioGRID) [PMID 33961781]; NOP2 (IntAct/BioGRID) [PMID 30833792]; NOP53 (BioGRID) [PMID 33961781]; NOP9 (BioGRID) [PMID 33961781]; NPM1 (BioGRID) [PMID 33961781]; NSA2 (BioGRID) [PMID 33961781]; NSD2 (BioGRID) [PMID 33961781]; NUDCD2 (BioGRID) [PMID 32665550]; NUFIP1 (BioGRID) [PMID 33961781]; PABPC1 (IntAct) [PMID 30833792]; PABPC4 (IntAct/BioGRID) [PMID 30833792]; PATZ1 (BioGRID) [PMID 33961781]; PIK3C2A (BioGRID) [PMID 33961781]; POP1 (IntAct/BioGRID) [PMID 30833792, 33961781]; PRDM10 (BioGRID) [PMID 33961781]; PRDM15 (BioGRID) [PMID 33961781].
OASL interacts with PRKRA (BioGRID) [PMID 33961781]; PUM3 (IntAct/BioGRID) [PMID 30833792, 33961781]; PURA (IntAct/BioGRID) [PMID 30833792]; PURB (IntAct/BioGRID) [PMID 30833792]; PURG (BioGRID) [PMID 33961781]; RALY (IntAct/BioGRID) [PMID 30833792]; RARA (BioGRID) [PMID 33961781]; RBM17 (IntAct/BioGRID) [PMID 30833792]; RBM19 (BioGRID) [PMID 33961781]; RBM28 (IntAct/BioGRID) [PMID 30833792, 33961781]; RBM34 (IntAct/BioGRID) [PMID 30833792]; REXO4 (BioGRID) [PMID 33961781]; RIGI (BioGRID) [PMID 32513696]; RPF2 (IntAct/BioGRID) [PMID 30833792, 33961781]; RPL13 (BioGRID) [PMID 33961781]; RPL14 (BioGRID) [PMID 33961781]; RPL19 (BioGRID) [PMID 33961781]; RPL26L1 (BioGRID) [PMID 33961781]; RPL3 (BioGRID) [PMID 33961781]; RPL35 (BioGRID) [PMID 33961781]; RPL4 (BioGRID) [PMID 33961781]; RPL7L1 (IntAct/BioGRID) [PMID 30833792]; RPLP0 (BioGRID) [PMID 33961781]; RPS10 (BioGRID) [PMID 33961781]; RPS19 (BioGRID) [PMID 33961781].
OASL interacts with RPS2 (BioGRID) [PMID 33961781]; RPS3A (BioGRID) [PMID 33961781]; RPS6 (BioGRID) [PMID 33961781]; RPSA (BioGRID) [PMID 33961781]; RRP1 (IntAct/BioGRID) [PMID 30833792]; RRP12 (BioGRID) [PMID 33961781]; RRP15 (IntAct/BioGRID) [PMID 30833792]; RRP1B (IntAct/BioGRID) [PMID 30833792]; RRP8 (IntAct/BioGRID) [PMID 30833792, 33961781]; RRS1 (IntAct/BioGRID) [PMID 30833792]; RSBN1 (BioGRID) [PMID 33961781]; SART3 (IntAct/BioGRID) [PMID 30833792]; SCAF1 (BioGRID) [PMID 33961781]; SEZ6L2 (IntAct/BioGRID) [PMID 21988832]; SF3B2 (BioGRID) [PMID 33961781]; SIRT7 (BioGRID) [PMID 22586326]; SKIC2 (IntAct/BioGRID) [PMID 30833792]; SMN1 (IntAct) [PMID 30833792]; SMN2 (IntAct) [PMID 30833792]; SNRNP70 (IntAct/BioGRID) [PMID 30833792]; SNRPE (IntAct/BioGRID) [PMID 30833792]; SNRPF (IntAct/BioGRID) [PMID 30833792]; SNU13 (IntAct/BioGRID) [PMID 30833792]; SORT1 (IntAct/BioGRID) [PMID 26496610]; SOX2 (IntAct/BioGRID) [PMID 34591642, 34732716].
OASL interacts with SPATS2L (BioGRID) [PMID 33961781]; SPTY2D1 (BioGRID) [PMID 33961781]; SRSF11 (IntAct/BioGRID) [PMID 30833792]; SRSF5 (IntAct/BioGRID) [PMID 30833792]; SRSF6 (BioGRID) [PMID 33961781]; SRSF9 (IntAct/BioGRID) [PMID 30833792]; SSB (IntAct/BioGRID) [PMID 30833792]; STAU1 (BioGRID) [PMID 33961781]; STAU2 (IntAct/BioGRID) [PMID 30833792, 33961781]; STRBP (IntAct/BioGRID) [PMID 30833792]; SURF6 (IntAct/BioGRID) [PMID 30833792]; SYNCRIP (IntAct/BioGRID) [PMID 30833792]; TAF1B (BioGRID) [PMID 33961781]; THAP12 (BioGRID) [PMID 33961781]; THRA (HPRD) [PMID 7776974]; TM9SF4 (IntAct/BioGRID) [PMID 26496610]; TMEM63B (IntAct/BioGRID) [PMID 26496610]; TRIM28 (IntAct/BioGRID) [PMID 30833792]; TRIM67 (BioGRID) [PMID 36215168]; TTF1 (BioGRID) [PMID 33961781]; TUBB8 (IntAct/BioGRID) [PMID 30833792]; TUT7 (BioGRID) [PMID 33961781]; UPF1 (IntAct/BioGRID) [PMID 30833792]; UTP18 (IntAct/BioGRID) [PMID 30833792]; UTP3 (BioGRID) [PMID 33961781].
OASL interacts with WDR36 (IntAct/BioGRID) [PMID 30833792]; YBX1 (IntAct/BioGRID) [PMID 30833792, 33961781]; YBX3 (IntAct/BioGRID) [PMID 30833792, 33961781]; YTHDC2 (IntAct/BioGRID) [PMID 30833792, 33961781]; ZBTB11 (BioGRID) [PMID 33961781]; ZBTB24 (BioGRID) [PMID 33961781]; ZC3HAV1 (IntAct/BioGRID) [PMID 30833792, 33961781]; ZCCHC3 (BioGRID) [PMID 33961781]; ZCCHC8 (IntAct/BioGRID) [PMID 30833792]; ZCRB1 (BioGRID) [PMID 33961781]; ZFR (IntAct/BioGRID) [PMID 30833792]; ZKSCAN8 (BioGRID) [PMID 33961781]; ZNF189 (BioGRID) [PMID 33961781]; ZNF316 (BioGRID) [PMID 33961781]; ZNF317 (BioGRID) [PMID 33961781]; ZNF326 (IntAct/BioGRID) [PMID 30833792]; ZNF346 (BioGRID) [PMID 33961781]; ZNF354A (BioGRID) [PMID 33961781]; ZNF445 (BioGRID) [PMID 33961781]; ZNF574 (BioGRID) [PMID 33961781]; ZNF616 (BioGRID) [PMID 33961781]; ZNF624 (BioGRID) [PMID 33961781]; ZNF646 (BioGRID) [PMID 33961781]; ZNF668 (BioGRID) [PMID 33961781]; ZNF689 (BioGRID) [PMID 33961781].
OASL interacts with ZNF771 (BioGRID) [PMID 33961781]; ZNF777 (BioGRID) [PMID 33961781]; ZNF845 (BioGRID) [PMID 33961781]; ZNF865 (BioGRID) [PMID 33961781]; ZSCAN25 (BioGRID) [PMID 33961781].